Organism: Mus musculus
Source: Gene Ontology annotations
Aspect: biological process
Evidence codes: IDA direct assay; IEA electronic annotation; IMP mutant phenotype; ISA sequence alignment; ISO sequence orthology; ISS sequence or structural similarity

Genes annotated directly (11):
- Bax (BCL2-associated X protein): involved in, IEA
- Cln8 (CLN8 transmembrane ER and ERGIC protein): acts upstream of or within, IMP (occurs in liver) PMID:9059519
- Cstad (CSA-conditional, T cell activation-dependent protein): acts upstream of or within, IDA PMID:14684732
- Mfn2 (mitofusin 2): involved in, ISS; IEA; ISO
- Mtfp1 (mitochondrial fission process 1): acts upstream of or within, ISA PMID:15155745
- Pex5 (peroxisomal biogenesis factor 5): acts upstream of or within, IMP (occurs in epithelial cell; occurs in heart) PMID:11583975; IMP (occurs in epithelial cell; occurs in liver) PMID:11583975; IMP (occurs in epithelial cell; occurs in right lung middle lobe lobar bronchus) PMID:11583975; IMP (occurs in epithelial cell; occurs in adrenal cortex) PMID:11583975; 14 more
- Plscr3 (phospholipid scramblase 3): involved in, ISS; IEA; ISO
- Prelid3b (PRELI domain containing 3B): involved in, IEA; ISO
- Snca (synuclein, alpha): acts upstream of or within, IMP (occurs in brain) PMID:16260631
- Stard7 (StAR related lipid transfer domain containing 7): involved in, IDA PMID:27694445; IDA PMID:28401922; IDA PMID:32071354; IEA; 1 more
- Timm50: involved in, ISS; IEA; ISO

Further genes annotated to more specific terms (50):
Timm10b Ghitm Afg3l1 Mtx2 Apoo Uqcc3 Myc Micos13 Mtx3 Afg3l2 Mtx1 Timm10 Agk Tomm70a Romo1 Apool Nme3 Cox18 Chchd3 Tomm40 Tmem126a Bcs1l Oxa1l Timm22 Tafazzin
Mtch1 Maip1 Tmem11 Mtch2 Immt Timm8a1 Timm29 Timm13 Opa1 Chchd10 Dnajc11 Oma1 Samm50 Bid Timm9 Trmt10b Slc25a46 Micos10 Tomm22 Mims1 Moap1 Ndufa13 Letm1 Cibar1 Chchd6

GO term: mitochondrial membrane organization
A process that is carried out at the cellular level which results in the assembly, arrangement of constituent parts, or disassembly of a mitochondrial membrane, either of the lipid bilayer surrounding a mitochondrion.
Identifier: GO:0007006
Synonyms: mitochondrial membrane organisation
Parent terms: is a mitochondrion organization; is a membrane organization
Child terms with annotated genes: inner mitochondrial membrane organization (41); outer mitochondrial membrane organization (9); protein insertion into mitochondrial membrane (17)
